cell-cell junction organization (GO:0045216)
Caenorhabditis elegans, WormEnrichr library Coexpression Predicted GO Biological Process 2018

Set type: genes predicted for the term from their co-expression with genes already linked to it

Genes (200):
gid-2, afd-1, unc-6, cst-2, cdh-3, F26A10.2, ced-11, dpy-23, cfi-1, cbp-1, pha-4, syd-1, slo-1, sma-1, nep-2, gei-4, eef-1A.2, ajm-1, dpy-18, mig-15, pat-4, dys-1, let-2, gap-2, apa-2,
frm-3, lit-1, jac-1, unc-70, egl-15, sma-9, blmp-1, pat-12, uig-1, mrp-1, C24A8.6, lrch-1, col-76, lin-59, let-268, elks-1, hsp-3, jph-1, peb-1, zfp-1, unc-83, frm-2, sec-16A.2, zfh-2, unc-73,
dep-1, dgn-1, toca-1, unc-44, sup-37, col-99, tpa-1, tag-343, lin-14, tsp-14, rbc-1, vab-19, crb-1, bicd-1, clec-78, atf-2, mig-6, myo-3, exc-5, rho-1, tln-1, unc-68, gldi-7, F43B10.1, nab-1,
twk-11, unc-115, tub-2, exc-7, F47G4.4, let-4, set-30, ZC190.4, klc-2, mec-8, vab-10, ttx-1, nhr-25, syg-1, spc-1, grdn-1, pat-2, hlb-1, plx-1, cam-1, pry-1, sdpn-1, atgp-1, jmjd-3.1, rrc-1,
C14B9.2, shn-1, grh-1, dpy-17, egl-19, gpb-1, kin-20, syg-2, unc-33, hst-3.2, fmi-1, lrk-1, apl-1, unc-5, dlg-1, sax-3, ldb-1, nid-1, mig-10, acn-1, sup-12, nhl-1, unc-112, let-526, lgl-1,
pdi-2, soc-2, chd-3, ftt-2, zag-1, ptp-3, emb-9, nsy-1, sdn-1, gck-4, deb-1, efn-2, dyc-1, par-1, let-805, sid-3, hbl-1, kpc-1, F54D1.6, dre-1, nhr-3, syd-2, hlh-30, lin-17, rgl-1,
set-16, ddr-1, tax-6, asd-2, sup-26, rpm-1, che-3, aex-3, unc-53, mab-20, alg-1, egl-46, ceh-20, acy-3, daf-3, egl-13, egl-44, kin-2, unc-82, sqt-3, rig-6, madd-2, hif-1, egl-30, ten-1,
B0198.3, aat-3, myrf-2, unc-52, snf-1, zoo-1, epi-1, vab-3, lam-2, slt-1, eps-8, ptrn-1, nlg-1, F14B4.1, T04B8.5, lam-1, unc-51, plx-2, hda-4, ver-3, R09E10.5, coh-1, magi-1, ebax-1, bug-1
